PMC3479160 F5
Homo sapiens, Enrichr library PFOCR Pathways 2023

Study: PMC3479160
Set type: genes read from a pathway figure of a published paper
Resource: https://pfocr.wikipathways.org/

Genes (57):
FGF4, MUTYH, FZD4, APH1A, SNCA, CYCS, GAPDH, IGF1, FER, MET, FZD2, FZD9, APBB1, TCF7L2, KRAS, AKT2, LPL, PDGFC, HGF, PTEN, MSH2, GAPDH-PS15, JUN, MSH3, PIK3CB,
FGF10, BACE2, FGF6, IL1B, PSEN2, BAD, RAC2, FGF12, GSK3B, PIK3CG, FGF13, IDE, PDGFA, FZD5, A2M, TGFB3, APOE, PSENEN, NAE1, PDGFRB, FZD1, E2F2, NEDD8, NRAS, HSD17B10,
CCND1, EGF, MAPT, BAX, NCSTN, APC2, HRG
